Organism: Mus musculus
Source: TISSUES (Jensen lab), knowledge channel; confidence from 1 to 5
Aspect: BrendaTissueOBO

Genes annotated directly (2):
- Cyp26a1 (cytochrome P450, family 26, subfamily a, polypeptide 1): confidence 4, UniProtKB-RC
- Rnf182 (ring finger protein 182): confidence 4, UniProtKB-RC

Further genes annotated to more specific terms (8):
Abhd18 Adgrf4 Atp6v0d2 Otulin Slc9b2 Tafa4 Zcchc10 Zfand1

Term: tooth
1: One of the hard bony appendages that are borne on the jaws or in many of the lower vertebrates on other bones in the walls of the mouth or pharynx and serve especially for the prehension and mastication of food and as weapons of offense and defense. 2: Any of various usually hard and sharp processes especially about the mouth of an invertebrate.
Identifier: BTO:0000397
Parent terms: part of mouth
Child terms with annotated genes: molaris (8)
